Organism: Homo sapiens
Source: Harmonizome dataset GeneRIF Biological Term Annotations
Set type: biological term
Association: gene-biological term associations from literature-supported statements describing functions of genes
Measurement: association by literature curation

Genes (152):
A4GALT, ABCA1, ABCG1, ADAM12, ADGRA2, ADIPOR2, AGTR1, ALK, ANPEP, APOE, APP, AQP4, ARFGEF1, ARRB1, ARRB2, B2M, BGN, BRAF, BSG, BST2, C1QBP, CALCRL, CALR, CCL2, CCL5,
CCR1, CCR2, CD200, CD209, CD3G, CD40LG, CD44, CD59, CD86, CD9, CDH5, CEACAM1, CFTR, CR1, CXCL12, CXCR4, DCTN2, DIP2A, DNASE1L1, DPP4, EFNB3, EGFR, ELANE, ENO1, EPCAM,
EPHA2, ERBB2, ERBB3, F10, FAS, FCER1A, FCGR3A, FGA, FN1, FPR1, FST, FSTL1, FSTL3, GHSR, GJA1, GOPC, GP1BA, GP6, HFE, HLA-C, HLA-E, HLA-G, HRG, HS3ST3B1, HSP90AA1,
HSPA5, ICAM1, ICMT, IL27, IL3RA, IL7R, JAG1, KIR3DL1, KLRK1, LAMC2, LDLR, LGALS3, LHCGR, LILRB1, LPA, LRIG1, LVRN, MAPT, MICA, MICB, MMP25, MMP9, MST1R, MUC4, MYC,
MYD88, NCR1, NCR2, NCR3, NOTCH1, NRAS, NRG1, NRP1, NUCLEOLIN, OLR1, PCSK9, PDIA6, PEX5L, PF4, PLAU, PLAUR, PLSCR1, PPARA, PPIP5K1, PRKCE, PRNP, PTH1R, PTK2, PTPRC, PVR,
RBP1, RHAG, RHD, SCARB1, SDC1, SEMA3A, SERPINA12, SERPINE1, SH2D1A, SLC2A4, SLC4A1, SLC9A5, SRGN, STEAP2, TBXA2R, THBS1, TLR3, TNFRSF10A, TNFSF10, TP53, TRA, TRB, TRPC3, VEGFA, VPS35,
VWF, XRCC6

Gene list: cellsurface
The external part of the cell wall and/or plasma membrane. (Gene Ontology, GO_0009986)
